PMC9246109-pbio.3001682.s004.xlsx-deseq typeIvs4C up-Type I Arrested Versus 4C Up-Regulated
Homo sapiens, Enrichr library Rummagene signatures

Study: PMC9246109
Set type: gene sets mined from supplementary tables of open-access papers
Resource: https://rummagene.com/

Labelled up (1486):
ATP9B, AAGAB, SULT1A3, FRMD8, SEC23A, PCOLCE, FBXO44, SURF6, RNGTT, CAVIN1, SAFB2, FOXN2, CCDC117, ZNF595, MAD2L1BP, GJA1, USF1, PPP4R3A, TUT1, TBX20, CHMP6, ARHGEF33, RYR1, CACNG6, RHOT2,
SSX2, ALPG, KLF3, SLC6A3, GOLGB1, CLCF1, STAT6, SMG5, VANGL2, TGFB2, SSX4, GFOD2, MTA2, MTPN, PHOSPHO1, NDUFAF7, H3C15, TCIRG1, MYCL, BORCS6, TMX1, WDR47, SPHK2, SHH, CFAP70,
MASP2, AVPI1, IER5, AMHR2, TMEM92, TAF13, SPATA13, BMP8A, AKAP12, ZNF551, INPP5B, FMC1, ALG5, ZNF735, LRAT, HEY1, LINS1, LBH, RUBCNL, HOOK1, TGFB1I1, KCNJ14, NELL2, RFK, RBMY1E,
HBA2, BCORL1, A4GALT, HAND1, SUMF2, RNF168, COL9A2, KRTAP10-3, LTB4R, IFRD2, NR4A2, U2AF1, UBOX5, GNPNAT1, RFPL4A, NUTM2F, ACTR1A, NUFIP2, ZNF732, ZDHHC11B, SCAND1, BMP4, PURB, TPST2, SLC38A12,
ALPP, MIEF2, MTCL2, SMC5, UGGT1, PNMA1, PSMD4, SHQ1, EMC4, ANP32CP, ZNF394, ENDOV, PHAX, SNAI1, MRPS17, RETSAT, DHRS7, RANGAP1, SCAF4, DLX1, SEPTIN9, PANX2, SPRTN, IMP3, KHDC4,
STAG2, PLEC, RAB11FIP1, AP1AR, DPPA2, PCNT, YPEL2, RUMY3, GTF2E2, LAMP3, UBAP1L, UAP1L1, GASK1B, KBTBD4, RAB1B, HAGHL, NOM1, MBTD1, BLVRB, PKIB, DDIAS, EMC7, BMI1, DPH3, ALDH6A1,
SPHK1, ZNF91, GALNT11, RPS6KB2, ZNF639, TFPT, ENC1, SNF8, TRIM72, LUC7L2, MEF2A, GPC3, GOLIM4, FAM32A, PDE12, PCDH19, CUL4A, ZNF561, KIF19, NPHS1, CBR1, CMSS1, MAGEA9B, SGK3, DRAM1,
TMEM126B, MNMIP1, DNAJC25, CCNL1, PARD6B, MAGEA11, RTBDN, TXLNA, KRAS, TXNDC15, WDR31, METTL2A, MEGF8, NGFR, KRTAP10-8, RFPL4AL1, LPCAT2, SKIC2, NFIX, SZT2, DDX17, DLST, DPM2, UFSP1, MYLK3,
AGBL2, LRP1, RHNO1, SERTAD2, TINCR, BTG3, BTN1A1, ISG20L2, KCTD6, L3MBTL2, MYCLP1, ATP6V0A1, ARL4D, SFT2D2, POLN, UMAD1, PPM1N, BCAT1, RND1, CIDEB, HOXC10, MPLKIP, DYRK1B, ITSN1, GFAP,
HS3ST6, MCL1, DHX37, AP4E1, MRM1, BCL7C, MAP1B, SULT1A4, PDLIM7, ZNF726, FZD5, QTRT1, TRMT61A, CD46, HES2, TMSB10, ZNF722, TRA2B, INSM2, CCDC86, PTK7, MRPL41, RBMY1J, SNRNP35, TERF2IP,
POU5F1B, TRIM56, GINS4, CHRNA10, LHB, ATG12, EIF4A3, SMIM14, INTS11, BTAF1, PILRB, ZSCAN5C, YME1L1, TRMU, HNRNPH2, ZNG1B, ASCC1, SEC61A1, TAS1R1, PDE11A, MAGI3, TCTA, COX19, ELP6, SCAMP4,
ELMOD2, ASB7, SHPK, PRR23C, IST1, ATF3, RIPOR1, RBM14-RBM4, OTOG, NPR3, DDX3Y, TCN2, BBOF1, TIMM13, P3H3, GATA6, PRR23A, MAST1, TENT5A, RP2, CLDN15, TAFA3, C8orf44-SGK3, PDE3A, SLC2A14,
ARGLU1, ZNF496, PMPCA, MAGEB2, CCDC12, ZBTB47, FMR1NB, PTP4A1, CEBPZ, H2AC8, DBR1, NANOGP8, NKPD1, ZNG1A, STOM, HAUS5, DHODH, SSX8P, NOL9, LRPAP1, RFC3, NAGS, CERS4, TRA2A, VCP,
NSMAF, RAB6D, EIF5A2, RBMY1D, RSPH3, ZNF608, ETF1, GLRX3, BCL11A, ASL, HUWE1, ZFP36L2, ZNF7, SDHAF1, CES2, TAPBP, ZNF397, IBA57, ABHD15, H3C13, F11R, PHYHIP, ING4, JUN, MFSD11,
CSTF2T, HNRNPH1, NONO, MUC5B, MRPL27, CGB2, HNRNPA3, DPPA4, NOL11, NANOGP1, PPP1R15A, GPSM3, LRRC37A3, INSM1, APTX, FUT4, SPESP1, EIF5AL1, GRB2, NXPE3, RAD51, KRTAP10-9, FTH1, SBK3, DIS3,
OTX1, SMAP2, SEMA6A, DIP2A, CNBD2, ZNF174, HAUS2, HARS2, TRIM43B, EWSR1, FUT2BP, ATP6V1A, WDR77, H1-2, ATP10A, SLC16A6, ZGPAT, TMEM150B, GPHRA, KPNA4, YOD1, SRSF6, REV3L, KCNB1, FN3K,
AP1S1, TP53RK, SOAT1, ZFHX4, PPFIA3, EIF1AD, SLC39A3, SEC22B, PCDH10, PRPS1, UBTD1, KLHL21, ISCA1, COMMD3-BMI1, GIPR, TZMP1, SEPTIN12, WSB1, MAGEA6, SIRT1, PSAP, NUPR1, AK7, CREBZF, LRPPRC,
STAP2, NDUFB11, PCDHGA10, EEF1AKMT2, TRIM51, TRIM75, VWA7, BRF1, SMU1, SLC60A2, TAF15, BEX4, PSPH, SUPT6H, ICAM5, LUC7L, HNF4A, CIITA, USP1, UBE4B, SSX6P, F2RL1, RPS4X, LIFR, PLEKHH3,
ARMC5, LGR4, TANK, RHOD, TOR1B, SLC7A5, PTGES3L-AARSD1, ZNF90, CFAP20, PIERCE2, STXBP5L, CREM, MMADHC, EMC10, SRSF2, MLF2, WDR55, PGAM1, PCDHA10, B4GALNT1, PRR3, C1QBP, HOXB9, LRRC37A, CRIPT,
AVIL, APC2, ZBED5, ATG3, ZNHIT2, STIM1, EBNA1BP2, NECTIN4, SERTAD3, TSPYL1, KPTN, MED4, MRPL49, PHLDA2, RBMY1A1, ZNF260, TEAD1, RSRP1, TOR1AIP2, GON7, ZNF791, H3C2, SCN1B, LPCAT3, BNIP2,
ZNF484, TPRKB, SENP5, EMP3, BRMS1L, SSX9P, MADCAM1, RBM7, ZNF670, HBA1, PADI1, NOSIP, EIF5A, ATF6B, SOCS4, PIK3CB, BTLA, BAG4, RANBP3, DIPK2A, ANP32B, CYB561, NQO2, EPS8L2, TMPRSS9,
RNF7, DOK4, TPD52L2, TIPE1, UBXN2A, USPL1, PALM, JMJD4, NECTIN2, CACYBP, CPAP, NOS3, LRRC37A2, SPATC1L, GATD1, MZT1, RECQL, NR1D2, NUTM2B, RUMY2, EPS8L1, PMM2, POLR2B, TOP2B, RNF11,
WDFY2, MED17, ROPN1L, FAM135A, ACER2, NKX2-8, SEC31B, SKOR2, LIN28A, EML2, TM2D2, BFSP1, ANKHD1-EIF4EBP3, CCDC47, ZNG1F, TMEM200C, RAB1C, MARCHF8, NAF1, PRRG4, PTPN22, WNT11, RRS1, DNHD1, SLC71A2,
HMX3, DNMT3L, KRTAP10-2, CDKN2D, ARRDC2, DPYSL2, CDC23, EMC1, NMT2, SUPT16H, KLHL11, ABHD11, NSD1, VPS11, PSPC1, LAMB2, EIF4A1, IRX2, TNNC2, HACD3, SOX11, NRBF2, RBM5, TNFRSF25, ATG9A,
SSX2B, TBC1D17, DHX9, ARID3C, CBX6, ARRDC3, TRMT1, EGR4, RIT1, JKAMP, PTGER3, SLC38A2, NFYB, SRSF5, PRSS23, TMED9, AP2S1, ZFP90, GRWD1, TRPM2, HPS6, POLRMT, H1-5, RBMY1F, CPHXL2,
TIGAR, CCDC110, DPH7, CKMT1A, BROX, RAB36, MBD3, C3, NRDC, FMC1-LUC7L2, PPP1R3B, ARL16, CGB7, HAVCR1, ARHGEF17, TRIM77, PALM3, ATG9B, PRX, NCBP2AS2, AAMP, ISLR2, LRRC41, TBL3, SPTY2D1,
DDIT3, IRX3, FBXL18, GTF2IRD2, TMEM134, PIANP, EEF1AKMT4, DISP2, ZSCAN5DP, PPP1R18, MAGEB4, BOLA1, KDELR1, SPOUT1, SCD, WDR36, COL11A2, WDR33, ANKRD13C, ARPC3, SPPL2B, RPP25, UBXN1, MMP19, SMCHD1,
APP, WASH3P, ACTR6, TRNAU1AP, D2HGDH, PQBP1, HCAR2, CGB5, SDC4, TNPO1, SAMD8, S100A13, OGFOD2, HERC3, SFXN1, RPF2, ETV3, CCDC17, GART, MZF1, GTPBP3, GDF11, KLF9, C1S, HSPA12B,
SEMA6B, MED9, PAX6, MBD3L3, CLDN6, LAS1L, HBS1L, WFIKKN1, TCHH, ETFBKMT, FBN1, PGGHG, PLK2, CHMP1B, PNPLA2, KRTAP10-6, TMED7, CD14, TUBA3C, AKT1S1, PLVAP, YJU2, MAGEA8, VMO1, SMIM10L1,
TRIML2, FAM234A, KPNA1, VWA1, MBD3L5, MISFA, GDF3, SP8, TET2, NOCT, TRIM60, TSTD3P, SGSM3, HMGCS1, CGB1, KLF10, RBSN, MBLAC2, CPM, KRTAP10-5, TRIM64, ERBB3, ZNF99, ARB2A, DDOST,
C1D, MEX3B, FLRT2, FZD7, LDOC1, CFAP57, CHTF8, BBC3, MACF1, TMEM208, MSRB1, FOXD2, FASTKD4, ID1, ABHD5, PLS3, PRPF39, ARSA, HNRNPA2B1, TAF7, TRPM6, MKI67, SSX1, KLK11, GTF2IRD2B,
YWHAG, MATR3, ACBD5, PROCR, NABP1, RBMY1C, ADAMTS1, MOAP1, RAB34, DEF8, IFRD1, NANOG, ZNF679, GNAL, FAM234B, CLN8, MARCHF3, NDOR1, LDHB, HARBI1, UBXN7, AMDHD2, POLG2, TRIM49, GDF15,
MLXIPL, MAGEB1, MOCS3, DNAJB14, ANKHD1, TNFSF9, E2F6, CHMP2A, ZMAT3, TCEANC2, WDR73, HS2ST1, RNF222, OAZ1, ATOSB, H2AZ2, LTO1, CD63, ISL2, CDC42, SLC16A9, NUTM2G, MSANTD2, DLEU7, DERPC,
HAP1, PDK3, BIK, MAP1LC3B2, LASP1, SSX5, DDX49, SYT2, ZNF326, GANAB, TRIM49C, ARL6IP6, FUS, COA6, SLC52A1, EXTL2, F12, MROH6, PRR11, RFPL2, PIH1D1, RASA4B, UTP25, TMED7-TICAM2, IL17D,
SMIM5, POLD1, TRIM64B, DSEL, MAGEA10, REST, PRR23B, MARCHF2, BSG, PLXNB1, MSTO1, CGB3, ZFYVE27, PABIR3, NOXO1, H3C14, SDHD, BCOR, IFT80, CCDC74A, LAD1, OPA3, TRMT10A, ACOT11, OGFOD3,
NTN4, GNL1, POLR3K, GNAO1, NELFE, ZNF136, PGAM4, LDHA, OVOL1, TUBA3D, RRP1B, ZNF729, FBL, ELAVL3, IGF2BP1, KRTAP10-4, ZSCAN5B, MTUS2, CCDC116, KHDC1L, JRKL, WDR3, LMNA, MAX, EXOSC4,
LMTK2, PDCD11, GMIP, SNUPN, ZNF600, AP5B1, ECE2, CEP85L, BZW1, DNAH5, RPRD1B, MAFF, PSMD13, SNRPA1, TSPYL6, CHST2, POU5F1, UQCC3, WEE1, H2BC5, RUMY1, HNRNPM, CBS, TMED5, SACK1D,
RASA4, SLC9A8, GABARAPL1, NQO1, KARS1, CPHXL, TIMM17A, SUPT4H1, TMEM107, CIAO3, ABT1, CPSF6, ZNF728, SYNGR4, SPAG17, NCAPG2, PLBD1, SLC3A2, RANBP2, CCDC74B, TSKS, SLC39A9, TGIF2, ZNF716, NOTCH2,
TOMM40, ZNF718, RAB13, NTMT1, PFKL, CHST8, CEP72, ZNF268, CCDC157, KBTBD7, SLX4IP, SLC30A1, MRS2, IPO11, MICU1, DDX5, CRCP, PPM1D, B4GALNT2, GADD45A, ARL15, CKMT1B, CITED1, FAM110D, ARFGAP1,
TRIP10, PUF60, CNEP1R1, TRIM7, CCDC124, SHISA7, SAFB, POLDIP3, UBTFL1, NANS, TMEM41B, AFMID, SULT1A1, EXOSC5, BLOC1S6, MAP1LC3B, KCND1, ZNF562, RBMY1B, KLF17, CHTOP, EN1, SDHC, SLX4, TRAPPC4,
FZD8, LDLRAD4, SEZ6L2, SPTBN4, TSSK6, ARFIP2, HUS1B, NFE2L3, FCGRT, RBM42, EXOSC2, COMP, EEF1AKMT3, TSPAN13, KCNIP2, YIPF4, GATD3, ZNF880, RITA1, SRSF3, SSX3, OSGEP, SLC30A5, DNAJC25-GNG10, UACA,
PNO1, TET1, PFAS, ALG2, PPP1R13L, ZNF473, MAGEA4, SLC39A13, TOLLIP, TNS3, SLC52A2, NUTM2E, ZNG1E, METTL4, BEST1, NCCRP1, NUTM2D, ZNF23, CARD11, ZNF605, KIF13A, TRIM49D2, E4F1, WNT10B, MFAP3,
KDM5B, ALAD, PI4K2A, FBXO31, SAR1A, CNKSR3, CCDC85A, AXL, CRX, RBM28, B2M, ZNG1C, DUSP12, RPL10L, NDRG3, ELL3, SLC34A2, KRTAP10-1, COX6B2, ZNF708, DTYMK, BZW2, A1BG, TTC27, GRAMD1B,
SPAG4, CTNNA2, FASTKD5, PPP1R14A, NOL4L, TNFRSF12A, CCKBR, CERS5, SLC29A4, UTP15, CYCS, MAGEA3, MDM2, FGFR4, FRMD8P1, CCDC85B, ZNF107, WASH2P, SLC23A1, ZNF493, DUSP4, CD177, PDRG1, EID1, PLA2G12A,
SRA1, GLIS2, NUTM2A, H1-0, HCAR3, SRCIN1, TMEM167B, GALM, COPE, GET3, KITLG, CDC26, RAB6C, BRMS1, TFAP2A, SEC14L2, ZFP37, JSRP1, ATAT1, KRTAP10-12, PCLAF, FYTTD1, ALKBH8, PDE4C, PPP1R12B,
COQ7, LMAN2L, CSPG5, PLEKHG4, CYB5R1, CCND1, FAM43B, ETNK1, BAIAP3, ARSK, KRTAP10-11, IFNGR1, FBXL12, MRPL57, CCDC142, TBX3, FAM3C, UBP1, DUSP1, SH3BGRL3, TMUB2, BTG1, NOP58, ATG101, RBM19,
SULT1A2, ANKRD12, RTN2, PMAIP1, CPT1C, KNL1, NUCB1, APAF1, TEP1, MANEAL, TPST1, ALDOC, GAR1, IRF4, GATC, PRELID1, HSPA14, SHANK1, TMED1, BEX3, SYNGR2, BECN2, ZNF286B, CHP1, WDHD1,
MARCKSL1, SLC5A5, RNF43, ZNF664, NAP1L5, H2AC4, MXD3, TSPAN31, LURAP1, DAB2, PTAR1, MRM3, TRIM64C, VAPA, SRCAP, INSR, STC2, UQCC4, TUBB, SALL1, ATP23, MAPK8, AARSD1, OSGIN1, ANP32A,
GEMIN4, IMPDH1, UNC13A, BMS1, STAM, HBEGF, ADM, SLC68A1, ELOB, CDK5R1, FSD2, ARF6, VEPH1, BIRC5, RUMY4, VCPKMT, JAK3, ACHE, ROCK2, POLR2L, ATP1B3, SSX7, EFS, GGN, ZNF286A,
SOAT2, EED, DDX21, HDAC2, OLR1, CBX3, PLAAT5, PYCARD, GCK, CWF19L1, KLF4, PYURF, NCBP2L, ZNF266, CAB39L, RAB43, TSPYL4, EEF2, TFIP11, FSCN1, ZNF316, CHORDC1, UBE4A, PIM1, FZD9,
USP38, RABEP2, HDHD5, LPAR2, NUCLEOLIN, FAM162B, L3MBTL1, SGK1, YAF2, HNRNPL, PTPRJ, SDR39U1, FOXE3, TPPP3, MINDY4B, NRIP2, TLE5, UBQLN1, DYNC1H1, PIP4K2C, FAM151A, GMFB, EXOSC6, TPM2, ARHGEF11,
ST3GAL2, RAB6A, INTS6, EXOC8, DEF6, TIMM50, ZNF486, TSEN54, EFR3B, WASHC1, OAZ2, RFPL1, JCAD, TOR1A, JDP2, MVB12A, PIK3R4, CDC42EP2, POLQ, CENPT, MRPS30, LBHD1, LACC1, GPR155, WDR81,
GUF1, WDR74, LRRC57, RBP7, CNPY4, PNMA8B, LRRC37B, GABARAPL3, HAUS3, ST8SIA5, SLC36A2, TRAPPC2, ZNF296, WASH6P, TSFM, PHYKPL, IMP4, THEMIS2, KRTAP10-10, LAMA1, KIFC1, PWWP2A, ANKRD52, UBA2, PRKDC,
DUS3L, GADD45B, LUZP1, BAHD1, SPRY4, PC, IRS2, MRPL12, KHDC1, HDHD3, TRIM49B, NEFL, SLC35F2, STX1A, SLC25A36, CD164L2, TMEM263, SEMA4C, BUD31, DCHS1, FOSL1, IFI30, ICOSLG, FDX2, TSR1,
N4BP3, TCEAL9, TGIF1, HEATR3, ZNF117, ITGA5, ZDHHC11, SBDS, RNASEH2A, LRRC23, MTCL1, ZNF208, NHEJ1, MBD3L2, HERC6, CXADR, HDHD2, BMP8B, RPGRIP1, HNRNPK, GNG3, HTATSF1, MBD3L2B, GALNTL6, WDR46,
KLK10, GCSH, PPTC7, ANO6, FUT2, NFKBIZ, ZNF408, FOXD1, UBTFL6, RFPL3, TOMM22, NOP9, VAMP1, ENO2, CDKN2AIP, LRSAM1, TRIAP1, ZNHIT6, METTL2B, CGB8, AP1S2, DPF3, YY1, YRDC, BATF2,
ALPI, KIF5C, OGT, RAB24, RBM14, NCBP2, REEP5, P2RX5, MAGEA9, IRGQ, ZNF668, PKM, S100A11, EIF3G, TRIM49D1, CRIM1, GGPS1, DBNDD2, TRIM51G, PRR19, BCL2L11, GPHRB, SSX4B, SPATA33, RAB9A,
CLASP1, TFAM, H2AZ1, CLK4, CYB561A3, ATP5IF1, TFB2M, SGPP1, ATN1, PIGG, MBD3L4, ACAD10, ZNF490, LSG1, L1TD1, LRWD1, PRNP, DDAH2, SERTAD1, CBFA2T2, DPH3P1, XTBD1, WASH4P, SYTL1, TRIM43,
ZNF451, MARS2, RNF103, LRRD1, HNRNPA0, RPL7L1, REXO5, CCR10, SCO1, CBR4, DDX39A, MGAT1, CENPF, EPHX4, RAF1, SLC2A3, PLIN2, POLE3, EHD1, DHRS3, MED31, SPCS3, ARHGAP12, S100A16, ORC2,
FAM219B, SRP14, PDIA3, DENR, CHMP1A, AKAP8, CLPB, ZSCAN5A, LYPLA1, ZNF506, ZNF853
